Transcription factor: NFATC3 (nuclear factor of activated T cells 3)
Species: Homo sapiens
Database: ChEA3 tissue library, lymphatic
Content: genes co-expressed with the factor in samples of this tissue

Co-expressed genes (300):
ANTXRLP1, TRBV27, MAZ, TRAV8-3, ENPP7P14, SPINK7, RP11-404O13.4, RP11-403F21.4, RPL29P23, OR10R3P, AGAP13P, LDC1P, MS4A15, RP3-370M22.8, AC090958.5, RP11-645C24.4, PPP2R2D, SFTA3, CXorf49, CXorf49B, RP11-1396O13.1, BCORP1, RP11-402P6.9, NKX2-1, TRBV11-3,
TRAJ54, LY6L, OR10R2, TRAJ53, GJB4, TRAV8-5, AC092573.2, RHOXF1P1, ACSM5P1, ANTXRL, KLF17P2, ANKRD62P1, RP11-1221G12.2, HMGN2P28, RP11-613H2.1, TRDJ2, TG, LGALS17A, FAM238B, LAT, AC131097.4, RP11-794P6.2, FAM25A, OR10G2, CCL27,
MED28P7, PRSS3P3, RP11-248C1.3, RP11-466F5.6, TRBV11-1, OR3A3, RP11-100G15.10, RP11-157F24.1, OR7E106P, TRAJ42, AC243587.1, HMGN2P5, RP11-551L14.8, RP11-451G4.2, RP5-875O13.6, MUC22, LMO7, RNASE7, KRTAP5-11, HCG9P5, RP11-15B24.3, IDSP1, ENPP7P7, OR5E1P, RP11-294C11.3,
RP11-204M4.2, OVOL1, CALML3, RP6-24A23.6, RP11-192I24.1, RP13-16H11.9, RP11-119F19.4, ANKFN1, LIAT1, ZNF337, LMO7DN, RP11-69A21.2, LCT, PGAM2, IGHVII-44-2, UBE2Q2P11, ENPP7P2, RP11-508N22.9, LRRC77P, ADIPOQ, PRIM2, OFD1P6Y, ANXA8L1, RP11-141C7.5, NLRP3P1,
AC007228.8, DEFA10P, FGF10, FAM25BP, RP11-402P6.13, MCRIP2P1, FAM86HP, ZNF512, RPL7P42, IGHV3-35, FAM86FP, H1-12P, ATP6AP1L, AL450992.6, AC007389.1, RP11-643G16.4, SUZ12P1, ANOS2P, DEFT1P2, CDX1, VENTXP6, CLCA4, BLID, IRX1, CHFR,
ENPP7P3, IGLL1, PADI6, TTC36, C20orf204, GPR61, CTD-2104P17.1, PAX9, CYP4F35P, STARD5, RP4-533D7.3, KIZ, CA3, PAGE2B, BMP8A, AC092835.2, RIOX1, AP000304.12, CPHL1P, MLLT11, VIPR2, SPDYE18, RP11-986G18.3, SSUH2, OR1R1,
CCDC33, GREP1, RP11-206L10.8, RPSAP41, RP5-1065J22.4, ZNF839, TRAJ18, AC130709.1, XXBAC-B33L19.15, MYH7, RP11-346J10.2, FGF11, MAPK15, GKN3P, CYP4F32P, CCDC179, ADAM6, OR52V1P, AC006116.20, RP11-274B21.12, RP11-301M17.1, PTP4A1P6, RP11-392E22.9, RP11-885B4.2, KCNE5,
WASHC2FP, KIF28P, FAM238A, ZNRF1, RP11-15H20.8, ANKRD20A7P, WEE2, TDH, ECEL1P2, STPG4, DUXAP6, PTH, MKRN3, HMGB3P20, MYOM3, ZNF718, HAUS5, OR2A4, CFAP99, TEX21P, SVIL2P, OR1D3P, RP1-274L7.4, RP11-81A22.5, RP11-100G15.12,
KRT13, MIPEPP3, ENPP7P1, RP11-475I24.9, ZNF154, TUBA1B, RP11-747H12.3, AC003958.1, KRT41P, NCBP2L, PGBD4P3, SPDYE15, RP11-303G3.6, FUT4, CTC-344H19.6, ERLEC1P1, CDIPTOSP, CEP164P1, TRIM26BP, RP1-302G2.5, BMS1P2, FIGNL2, AP002884.2, GLUD1P6, LY6D,
CHST4, RP11-252A24.2, AC007365.4, BRWD1P2, OR7E126P, ZNF550, RP1-172N19.1, TSGA10IP, RP13-726E6.2, HEATR4, HLA-J, GUSBP8, CTD-2313N18.7, DNAJB13, RP11-106M3.2, RP3-465N24.5, NBPF5P, SLC71A3P, CTB-161M19.2, MRPS31P5, CTD-2547E10.6, CCDC183, RP11-815J4.6, SHQ1, RNASE11,
DEFB109B, ANKRD18A, RP11-73B2.6, PRSS3, TRPM5, FAM236A, TMEM265, ENPP7P4, FOXE1, C1QTNF3-AMACR, AGAP7P, CHMP4A, FADD, RP11-89K11.1, GALNT7, PARGP1, MRPS31P4, THTPA, FDPSP7, CASP8AP2, NEURL4, RP11-123K3.4, RP11-128B16.5, RP1-73A14.1, RP11-392E22.5,
SAPCD1, CT62, RP11-401E9.3, UBE2Q2P2, RP1-283E3.4, RP11-502M1.1, AC068279.3, ZNF596, ZC3H12B, PRR13P2, FKBP4P1, GAS2L1P2, ZNF969P, IQSEC3, PARP4P3, AC093063.2, ADPRHL1, TRIM17, H2BC18, CROCCP2, AC090774.2, TRGV2, WASHC2EP, FOXN3, RP4-614O4.11
